# atransferrinemia

Organism: Homo sapiens
Source: Alliance of Genome Resources disease annotations
Evidence codes: IAGP association of genotype and phenotype; IEA electronic annotation

A metal metabolism disorder that is characterized by transferrin deficiency, microcytic anemia, and iron loading, and has material basis in autosomal recessive inheritance of homozygous or compound heterozygous mutation in the structural gene for transferrin (TF) on chromosome 3q22.

Associated genes (1):
- TF (transferrin): implicated via orthology, IEA based on Trf (Mmu) | implicated, IAGP

Identifier: DOID:0050649
Synonyms: Congenital Atransferrinemia; Familial hypotransferrinemia; TF-RELATED CONDITION
Parent terms: is a autosomal recessive disease; is a metal metabolism disorder
